# hsa-miR-4329

Organism: Homo sapiens
Source: Harmonizome dataset TargetScan Predicted Conserved microRNA Targets
Set type: microRNA
Association: target gene-microRNA associations predicted using conserved miRNA seed sequences
Measurement: association by computational motif search

Genes (297):
STARD3NL, HEATR6, NUP153, NSD3, CNST, SH3BGRL3, EEF1A1, CACNA1G, ARFGEF3, TOP2B, ZBTB10, YWHAE, DPYSL2, ZNF706, DNAJC3, ARRDC2, PLXNA2, KLF12, NIPAL1, PTMA, ARHGAP12, UBL4A, LEMD3, RAC2, SDC2,
CLEC18C, GRK5, FBXO21, EFCAB12, CLEC18B, CLEC18A, ZC3HAV1, REEP1, MMP11, SLC11A2, BTC, UNC5C, TRIM71, TARS3, ACVR2B, TENM3, TMEM221, FUT4, CASK, TMEM50A, MBNL1, METTL8, SIAH3, RFX5, HELZ,
FGF11, MMACHC, TBC1D8B, CDC14B, DDX42, CYP1B1, TIPARP, ARL4C, RALBP1, ATAD2B, EHF, FAM107A, NTRK3, SFRP1, AGGF1, AGPAT3, ETNK1, XIAP, DPP4, NELFE, LENG8, CNOT2, CLEC4E, SMCHD1, FRYL,
ITSN1, DGKB, B3GALT2, REEP3, RAB35, HOXB5, SLC8A2, TLNRD1, LMLN, TCAIM, SLC9A5, SPTLC2, RAB3B, CADM1, ZNRF3, ATP2B2, FRS2, MAGT1, CTBP2, GPRC5A, SLC5A1, DUSP9, GALNT14, ARID1A, DIO2,
GNAI3, BCDIN3D, TSEN15, CHAMP1, NIPAL4, NXPE3, SLC6A1, IKZF2, ETS1, CCM2, PPP4R1, ADD1, CYTH3, SENP1, ZBTB7A, WWC1, P3H4, IGSF3, CUL3, SEC14L1, TIA1, CNOT12, DENND2B, ZDHHC3, MTA2,
SUV39H1, TNFSF4, ANO2, NECTIN2, SYN2, TSPAN33, SEC14L3, KIF3B, ID1, CNNM1, NFE2L1, NINJ1, B3GLCT, GALNT15, ANTXR1, TRAPPC14, MAP3K11, PPM1A, C2CD2, PPP2R5E, CSNK1G1, CAMLG, PLPPR2, MAPK1IP1L, SLC12A6,
RASSF3, CADM3, KHNYN, KLHL3, WIPF2, TRPC5, CTNNB1, ZNF280B, BRPF1, PDS5A, SRP9, FZD3, KCNIP1, RAB39A, JPH4, ELOVL7, RPP14, VGLL3, SLU7, DDX3X, SIRT7, SLC25A53, DDHD1, TLN2, DTX3L,
RIMS2, HOMEZ, BCL7A, NSL1, NCOA7, MXD4, CBX7, AK2, TTYH2, TCF7, STRN, RBMS1, BCL2L11, HABP2, PPP2R3A, RTN4RL1, SOX13, GCNT2, GABRB3, SPEG, TCERG1L, LRRTM3, CLASP1, FRAT2, MAP3K3,
GGT7, BMPR2, MAPK7, UPF1, LRP6, SPHK2, NCOR1, LIMD1, PLCXD3, SEMA3G, CBX5, GNA13, KLF13, PEG10, FAM53B, MYBL2, UBE2R2, EMP1, KLHDC7A, CCDC61, DCC, NTM, MAVS, ZMIZ1, CCNG2,
TCEANC2, HYCC2, FZD4, AGFG1, DLGAP2, AAK1, CCDC117, GAREM1, ADCY1, LRRC8A, S100A16, EIF4EBP2, TMEM120B, FOXP2, PRCD, ZDHHC8, INTS6, INO80D, KMT5C, MBNL3, ZG16, SPCS3, PACSIN1, ZNF445, MDGA1,
PAPPA, WWC2, WIPF3, PRKAB2, UGGT1, NPAS3, SNX20, FBXO32, SBK1, FMNL3, KCNQ4, SRRM4, LONRF2, MLEC, CHIC1, ONECUT2, SLC7A6, YOD1, RAB6B, HIC2, ZBTB40, YPEL2, EDNRB, AKAP13, TMEM178B,
CLSPN, C1orf21, ANKRD13B, ST6GAL1, RAB11FIP1, S1PR2, SETD7, ZXDC, ELAPOR1, MTMR3, LIF, RYBP, ADGRL1, SCN2B, DLG2, CDK6, AFF2, PDK3, GRIP2, RIMS3, MLLT6, RIMKLA

Link: http://www.targetscan.org/cgi-bin/targetscan/vert_70/targetscan.cgi?mirg=hsa-miR-4329
